Organism: Homo sapiens
Source: Human Protein Atlas

Genes (645):
- PHC2: (cell type enhanced, 299.4 nCPM)
- VWA8 (von Willebrand factor A domain containing 8): (cell type enhanced, 867.2 nCPM)
- MRLN: (cell type enhanced, 69.9 nCPM)
- HCN1: (cell type enhanced, 3109.3 nCPM)
- GDPD5: (cell type enhanced, 160.1 nCPM)
- RALGPS1: (cell type enhanced, 322.4 nCPM)
- PACSIN1: (group enriched, 175.3 nCPM)
- LRRC63: (cell type enhanced, 38.8 nCPM)
- RGS9 (regulator of G protein signaling 9): (group enriched, 906.3 nCPM)
- ZNF736: (cell type enhanced, 124.7 nCPM)
- GVQW3: (cell type enhanced, 35.9 nCPM)
- CEP170B: (cell type enhanced, 54.0 nCPM)
- SLC1A7: (cell type enhanced, 147.0 nCPM)
- GABRB3: (cell type enhanced, 450.0 nCPM)
- PRTG (protogenin): (cell type enhanced, 184.1 nCPM)
- NR2E3: (cell type enriched, 861.9 nCPM)
- CD5: (cell type enhanced, 33.8 nCPM)
- WFDC3: (cell type enhanced, 131.0 nCPM)
- CC2D2A: (cell type enhanced, 522.4 nCPM)
- NRTN: (cell type enhanced, 96.5 nCPM)
- SYT1: (cell type enhanced, 2549.4 nCPM)
- FRMPD1: (group enriched, 409.8 nCPM)
- LAPTM4B: (cell type enhanced, 641.1 nCPM)
- SERINC4: (cell type enhanced, 12.5 nCPM)
- AP3B2: (cell type enhanced, 306.2 nCPM)
- ZNF19: (cell type enhanced, 55.8 nCPM)
- CASZ1: (cell type enhanced, 1091.4 nCPM)
- FGF1: (group enriched, 523.2 nCPM)
- OR3A2: (cell type enhanced, 21.7 nCPM)
- RDH8: (cell type enhanced, 164.2 nCPM)
- EXOC4: (cell type enhanced, 2892.8 nCPM)
- BCO2: (cell type enhanced, 283.4 nCPM)
- SLC35F4: (cell type enhanced, 474.6 nCPM)
- CUEDC1: (cell type enhanced, 263.0 nCPM)
- CNGB1: (group enriched, 1524.0 nCPM)
- RGS11: (cell type enhanced, 32.5 nCPM)
- SLC17A5: (cell type enhanced, 181.4 nCPM)
- TMEM94: (cell type enhanced, 97.7 nCPM)
- ST6GALNAC2: (cell type enhanced, 206.7 nCPM)
- BTD: (cell type enhanced, 414.6 nCPM)
- OTX2: (group enriched, 357.2 nCPM)
- AHI1: (cell type enhanced, 2047.6 nCPM)
- SLC4A7: (cell type enhanced, 995.3 nCPM)
- DMRTC1: (cell type enhanced, 1.0 nCPM)
- MYO3B: (cell type enhanced, 759.1 nCPM)
- CABP4: (group enriched, 213.2 nCPM)
- COLEC12: (cell type enhanced, 192.0 nCPM)
- MADD: (cell type enhanced, 154.2 nCPM)
- LRRC39: (cell type enhanced, 356.6 nCPM)
- DENND2B: (cell type enhanced, 399.8 nCPM)
- BBS4: (cell type enhanced, 142.5 nCPM)
- ZNF385B: (cell type enhanced, 1660.8 nCPM)
- ALX3: (cell type enhanced, 2.5 nCPM)
- NIM1K (NIM1 serine/threonine protein kinase): (cell type enhanced, 62.6 nCPM)
- ENSG00000267952: (cell type enhanced, 8.1 nCPM)
- ZDHHC2: (cell type enhanced, 336.9 nCPM)
- ZNF385A (zinc finger protein 385A): (cell type enhanced, 175.7 nCPM)
- OR6B3: (cell type enriched, 33.5 nCPM)
- CNGA1: (group enriched, 1024.5 nCPM)
- EXTL3: (cell type enhanced, 122.1 nCPM)
- ESRRB: (group enriched, 838.4 nCPM)
- REEP2: (cell type enhanced, 61.3 nCPM)
- PPP3CC: (cell type enhanced, 461.5 nCPM)
- NTNG2: (cell type enhanced, 128.8 nCPM)
- ARSG: (cell type enhanced, 161.3 nCPM)
- GNB3 (G protein subunit beta 3): (group enriched, 222.9 nCPM)
- PNPLA3: (cell type enhanced, 62.6 nCPM)
- SMIM36: (group enriched, 507.3 nCPM)
- CCR9: (cell type enhanced, 4.2 nCPM)
- ARHGEF9: (cell type enhanced, 464.0 nCPM)
- CADM1: (cell type enhanced, 4758.6 nCPM)
- KIF6: (cell type enhanced, 85.4 nCPM)
- MYH15: (cell type enhanced, 14.9 nCPM)
- PLEKHB1: (cell type enhanced, 397.3 nCPM)
- ZNF875 (zinc finger protein 875): (cell type enhanced, 240.7 nCPM)
- KRABD2: (cell type enhanced, 52.9 nCPM)
- RNF157: (cell type enhanced, 102.2 nCPM)
- TMEM108: (cell type enhanced, 2247.4 nCPM)
- DNM1: (cell type enhanced, 199.3 nCPM)
- SEC14L2: (cell type enhanced, 57.7 nCPM)
- HCN2 (hyperpolarization activated cyclic nucleotide gated potassium and sodium channel 2): (cell type enhanced, 25.0 nCPM)
- BHLHE41: (cell type enhanced, 229.8 nCPM)
- FAM222A: (cell type enhanced, 185.9 nCPM)
- STX3: (cell type enhanced, 321.3 nCPM)
- RPS6KL1: (cell type enhanced, 66.3 nCPM)
- SAG: (cell type enriched, 1864.4 nCPM)
- CAMK1D (calcium/calmodulin dependent protein kinase ID): (group enriched, 2980.4 nCPM)
- HS3ST3B1: (cell type enhanced, 89.4 nCPM)
- SAMD11: (cell type enhanced, 152.9 nCPM)
- RASGRF2: (cell type enhanced, 577.6 nCPM)
- EPHA8: (cell type enhanced, 6.8 nCPM)
- VPS36: (cell type enhanced, 253.6 nCPM)
- MYO9A: (cell type enhanced, 1298.4 nCPM)
- RHO: (cell type enriched, 2478.4 nCPM)
- FBXO22: (cell type enhanced, 186.4 nCPM)
- TMEM229B: (cell type enhanced, 37.8 nCPM)
- RNF144A (ring finger protein 144A): (cell type enhanced, 489.6 nCPM)
- UNC5C: (cell type enhanced, 456.5 nCPM)
- MEAK7: (cell type enhanced, 95.5 nCPM)
- LMTK3: (cell type enhanced, 221.8 nCPM)
- ESR2: (cell type enhanced, 291.0 nCPM)
- CHRNE: (cell type enhanced, 64.4 nCPM)
- WFDC10B: (group enriched, 203.2 nCPM)
- ZFR2: (cell type enhanced, 91.7 nCPM)
- SNAP91: (cell type enhanced, 475.9 nCPM)
- IGSF11 (immunoglobulin superfamily member 11): (cell type enhanced, 271.7 nCPM)
- PDE6G: (cell type enriched, 3181.6 nCPM)
- FAM149A: (cell type enhanced, 160.4 nCPM)
- OR1L8: (cell type enhanced, 6.3 nCPM)
- INTS9: (cell type enhanced, 136.8 nCPM)
- CDK5R2: (cell type enhanced, 31.9 nCPM)
- ENSG00000268163: (cell type enhanced, 61.6 nCPM)
- AIPL1: (cell type enriched, 2243.6 nCPM)
- AMPH: (cell type enhanced, 427.4 nCPM)
- DNMT3A: (cell type enhanced, 254.4 nCPM)
- MCUR1 (mitochondrial calcium uniporter regulator 1): (cell type enhanced, 517.3 nCPM)
- GUCA1B: (group enriched, 435.6 nCPM)
- ADAM19: (cell type enhanced, 253.3 nCPM)
- PRKD3: (cell type enhanced, 285.2 nCPM)
- MEIS1: (cell type enhanced, 591.2 nCPM)
- ABCG1: (cell type enhanced, 223.2 nCPM)
- WASF3: (cell type enhanced, 170.4 nCPM)
- PHLPP2: (cell type enhanced, 346.7 nCPM)
- TMEM237: (cell type enhanced, 181.8 nCPM)
- VPS37C: (cell type enhanced, 164.3 nCPM)
- SNCB: (group enriched, 50.9 nCPM)
- PASK: (cell type enhanced, 28.3 nCPM)
- GAL3ST3: (cell type enhanced, 15.3 nCPM)
- STARD9: (cell type enhanced, 196.8 nCPM)
- MAK: (cell type enhanced, 1372.3 nCPM)
- FMN1: (cell type enhanced, 358.9 nCPM)
- MSH2: (cell type enhanced, 158.9 nCPM)
- TBC1D32: (cell type enhanced, 614.9 nCPM)
- PHYHD1: (cell type enhanced, 104.3 nCPM)
- TUB: (cell type enhanced, 309.8 nCPM)
- CCL26: (cell type enhanced, 7.0 nCPM)
- MFSD11: (cell type enhanced, 284.3 nCPM)
- ENSG00000255432: (cell type enhanced, 4.7 nCPM)
- ATP8A2: (cell type enhanced, 961.6 nCPM)
- PDE6B: (cell type enriched, 628.1 nCPM)
- SLCO4A1: (cell type enhanced, 54.6 nCPM)
- GGA2: (cell type enhanced, 405.2 nCPM)
- FABP12: (cell type enhanced, 314.9 nCPM)
- MMD2: (cell type enhanced, 128.2 nCPM)
- ESPN: (cell type enhanced, 183.4 nCPM)
- WWC2: (cell type enhanced, 384.8 nCPM)
- KDM5B: (cell type enhanced, 843.8 nCPM)
- CCDC177: (cell type enhanced, 4.4 nCPM)
- LMOD1: (cell type enhanced, 253.3 nCPM)
- AGBL4: (cell type enhanced, 1201.3 nCPM)
- SCAMP5: (cell type enhanced, 513.4 nCPM)
- UNC119: (cell type enhanced, 11.6 nCPM)
- FSBP: (cell type enhanced, 3.6 nCPM)
- RASSF2: (cell type enhanced, 323.5 nCPM)
- RBP3: (group enriched, 576.8 nCPM)
- ARHGAP42: (cell type enhanced, 583.2 nCPM)
- PDZD2: (cell type enhanced, 745.2 nCPM)
- SRRM3: (cell type enhanced, 481.2 nCPM)
- GRIN2D: (cell type enhanced, 15.1 nCPM)
- HACE1: (cell type enhanced, 160.7 nCPM)
- GNAT1: (cell type enriched, 1217.2 nCPM)
- FZD3: (cell type enhanced, 154.1 nCPM)
- JAM3 (junctional adhesion molecule 3): (cell type enhanced, 321.3 nCPM)
- F2RL2: (cell type enhanced, 16.8 nCPM)
- FSCN2: (cell type enhanced, 20.5 nCPM)
- PLA2G4C: (cell type enhanced, 288.5 nCPM)
- ENSG00000285868: (cell type enhanced, 37.7 nCPM)
- PHF21B: (cell type enhanced, 175.4 nCPM)
- DHDDS: (cell type enhanced, 132.6 nCPM)
- RHBDL3: (cell type enhanced, 318.1 nCPM)
- DIRAS2: (cell type enhanced, 46.0 nCPM)
- CLMB: (cell type enhanced, 285.7 nCPM)
- NEGR1: (cell type enhanced, 2355.1 nCPM)
- BBS7: (cell type enhanced, 219.5 nCPM)
- ZNF326: (cell type enhanced, 551.9 nCPM)
- ENO2: (cell type enhanced, 468.7 nCPM)
- VASH1: (cell type enhanced, 273.3 nCPM)
- CROCC: (cell type enhanced, 329.8 nCPM)
- INSM2: (cell type enhanced, 4.2 nCPM)
- ZFP14: (cell type enhanced, 100.8 nCPM)
- KREMEN2 (kringle containing transmembrane protein 2): (cell type enhanced, 33.0 nCPM)
- DDC: (cell type enhanced, 108.9 nCPM)
- ADAMTS18: (cell type enhanced, 56.5 nCPM)
- PPIP5K1: (cell type enhanced, 99.8 nCPM)
- GPRIN1: (cell type enhanced, 6.3 nCPM)
- KCNC4: (cell type enhanced, 74.3 nCPM)
- COL5A3: (cell type enhanced, 76.2 nCPM)
- CYB5R2: (cell type enhanced, 70.8 nCPM)
- ADA2: (cell type enhanced, 125.2 nCPM)
- TBC1D10A: (cell type enhanced, 82.1 nCPM)
- LZTS1: (cell type enhanced, 59.8 nCPM)
- DMD: (cell type enhanced, 3789.5 nCPM)
- AK4P3: (cell type enhanced, 16.7 nCPM)
- ELMOD1: (cell type enhanced, 76.9 nCPM)
- C2CD4C: (cell type enhanced, 4.0 nCPM)
- PPARA: (cell type enhanced, 680.1 nCPM)
- USH2A: (group enriched, 1572.5 nCPM)
- IQCK: (cell type enhanced, 339.8 nCPM)
- GUCA1A: (group enriched, 37.9 nCPM)
- ANKRD33 (ankyrin repeat domain 33): (group enriched, 89.9 nCPM)
- IKBKG: (cell type enhanced, 9.7 nCPM)
- PROM1: (group enriched, 808.8 nCPM)
- RCVRN: (group enriched, 1774.6 nCPM)
- PNCK: (cell type enhanced, 34.8 nCPM)
- CNKSR2: (cell type enhanced, 729.9 nCPM)
- PLCXD2: (cell type enhanced, 54.0 nCPM)
- DISP3: (cell type enhanced, 29.7 nCPM)
- CAPN9: (cell type enhanced, 208.3 nCPM)
- TFAP2E: (cell type enhanced, 32.8 nCPM)
- SCART1: (cell type enhanced, 37.1 nCPM)
- CNNM4: (cell type enhanced, 129.6 nCPM)
- ZNF569: (cell type enhanced, 78.6 nCPM)
- FAM107A: (cell type enhanced, 194.8 nCPM)
- KIF21B: (cell type enhanced, 42.1 nCPM)
- GDPD4: (cell type enhanced, 13.1 nCPM)
- RTBDN (retbindin): (group enriched, 18.8 nCPM)
- GRAMD1B: (cell type enhanced, 765.1 nCPM)
- KIAA1614: (cell type enhanced, 139.4 nCPM)
- GPR137B: (cell type enhanced, 394.4 nCPM)
- MSI1: (cell type enhanced, 186.1 nCPM)
- DUXB: (cell type enhanced, 3.4 nCPM)
- ABCA7: (cell type enhanced, 380.3 nCPM)
- LHFPL3: (group enriched, 2734.9 nCPM)
- ENSG00000286268: (cell type enhanced, 13.9 nCPM)
- CLSPN: (cell type enhanced, 104.2 nCPM)
- EML1: (cell type enhanced, 437.1 nCPM)
- CRB2: (cell type enhanced, 94.8 nCPM)
- PLCD4: (group enriched, 311.7 nCPM)
- TULP1: (group enriched, 427.0 nCPM)
- GLP2R: (cell type enhanced, 59.0 nCPM)
- SPTBN4: (cell type enhanced, 173.1 nCPM)
- ENSG00000258311: (cell type enhanced, 2.3 nCPM)
- KCTD15 (potassium channel tetramerization domain containing 15): (cell type enhanced, 25.9 nCPM)
- DIP2A (DIP2 acetate--CoA ligase A): (cell type enhanced, 396.2 nCPM)
- AMER3: (cell type enhanced, 4.8 nCPM)
- FBXO16 (F-box protein 16): (cell type enhanced, 193.7 nCPM)
- ELOVL4: (cell type enhanced, 354.2 nCPM)
- ELFN1: (cell type enhanced, 36.1 nCPM)
- CCDC157: (cell type enhanced, 47.8 nCPM)
- ANKRD33B: (cell type enhanced, 379.9 nCPM)
- CFAP99 (cilia and flagella associated protein 99): (cell type enhanced, 16.8 nCPM)
- SYNE3: (cell type enhanced, 118.8 nCPM)
- DGKE: (cell type enhanced, 212.7 nCPM)
- GPR137C: (cell type enhanced, 238.0 nCPM)
- MESP2: (cell type enhanced, 37.9 nCPM)
- UBAP1L: (cell type enhanced, 292.5 nCPM)
- GRB10: (cell type enhanced, 652.7 nCPM)
- SSX2IP: (cell type enhanced, 273.4 nCPM)
- GRTP1: (cell type enhanced, 119.5 nCPM)
- RORB: (cell type enhanced, 297.6 nCPM)
- ADD1: (cell type enhanced, 990.1 nCPM)
- ATP6V0A1: (cell type enhanced, 409.9 nCPM)
- DUSP26: (cell type enhanced, 48.5 nCPM)
- LPCAT1: (cell type enhanced, 62.2 nCPM)
- ZFYVE28: (cell type enhanced, 165.8 nCPM)
- FAM161A: (cell type enhanced, 395.5 nCPM)
- RCBTB1: (cell type enhanced, 125.2 nCPM)
- MYBPHL: (cell type enhanced, 18.3 nCPM)
- EZH1: (cell type enhanced, 267.1 nCPM)
- SYDE2: (cell type enhanced, 194.6 nCPM)
- EML2 (EMAP like 2): (cell type enhanced, 265.6 nCPM)
- GPM6B: (cell type enhanced, 434.2 nCPM)
- NIPAL1 (NIPA like domain containing 1): (cell type enhanced, 259.5 nCPM)
- PPM1E: (cell type enhanced, 386.7 nCPM)
- PDC: (group enriched, 903.8 nCPM)
- ANXA13: (cell type enhanced, 71.9 nCPM)
- FYCO1: (cell type enhanced, 156.7 nCPM)
- PRKAA2: (cell type enhanced, 213.5 nCPM)
- PRPH2: (group enriched, 1418.0 nCPM)
- MTCL1: (cell type enhanced, 397.9 nCPM)
- ZNF571: (cell type enhanced, 78.3 nCPM)
- SNTB2: (cell type enhanced, 177.2 nCPM)
- ENSG00000268465: (cell type enhanced, 24.9 nCPM)
- ARHGAP10: (cell type enhanced, 576.4 nCPM)
- CATSPERT: (cell type enhanced, 78.2 nCPM)
- CCDC172: (cell type enhanced, 30.2 nCPM)
- IMPG2: (group enriched, 741.3 nCPM)
- THSD7B: (group enriched, 1774.3 nCPM)
- GNB5: (cell type enhanced, 539.1 nCPM)
- EPB41 (erythrocyte membrane protein band 4.1): (cell type enhanced, 1120.2 nCPM)
- ANO2 (anoctamin 2): (cell type enhanced, 2368.4 nCPM)
- MXRA7: (cell type enhanced, 125.8 nCPM)
- KPNA3: (cell type enhanced, 382.0 nCPM)
- BBS12: (cell type enhanced, 41.4 nCPM)
- SHROOM2: (cell type enhanced, 107.2 nCPM)
- PIWIL1: (cell type enhanced, 16.1 nCPM)
- DLG4: (cell type enhanced, 141.9 nCPM)
- NDRG3: (cell type enhanced, 194.1 nCPM)
- ADAMTS3: (cell type enhanced, 263.4 nCPM)
- CERKL: (cell type enhanced, 131.1 nCPM)
- IGSF9: (cell type enhanced, 121.0 nCPM)
- ENSG00000285585: (cell type enhanced, 7.3 nCPM)
- MAP2: (cell type enhanced, 1758.2 nCPM)
- PKD1L1 (polycystin 1 like 1, transient receptor potential channel interacting): (cell type enhanced, 29.3 nCPM)
- PPM1N: (cell type enhanced, 51.1 nCPM)
- ENSG00000255835: (cell type enhanced, 14.8 nCPM)
- NT5E: (cell type enhanced, 284.0 nCPM)
- MMS19: (cell type enhanced, 147.4 nCPM)
- ZNF491: (cell type enhanced, 32.5 nCPM)
- L2HGDH (L-2-hydroxyglutarate dehydrogenase): (cell type enhanced, 157.1 nCPM)
- GDF10: (cell type enhanced, 22.1 nCPM)
- ABCG4: (cell type enhanced, 41.3 nCPM)
- OMD (osteomodulin): (cell type enhanced, 50.6 nCPM)
- RSKR: (cell type enhanced, 20.6 nCPM)
- CCDC181: (cell type enhanced, 116.5 nCPM)
- MTA2: (cell type enhanced, 51.1 nCPM)
- VIPR2: (cell type enhanced, 63.6 nCPM)
- IFT88: (cell type enhanced, 390.2 nCPM)
- GLRA1: (cell type enhanced, 16.7 nCPM)
- DCST2: (cell type enhanced, 33.6 nCPM)
- CPLX4: (group enriched, 283.2 nCPM)
- PRCD: (cell type enhanced, 330.5 nCPM)
- POC5: (cell type enhanced, 100.3 nCPM)
- DRD4: (cell type enhanced, 49.7 nCPM)
- ATP6V0D2: (cell type enhanced, 299.3 nCPM)
- SH3TC2: (cell type enhanced, 192.9 nCPM)
- GUCY2F: (cell type enriched, 136.8 nCPM)
- ROM1: (cell type enriched, 1647.4 nCPM)
- TAOK3: (cell type enhanced, 1060.5 nCPM)
- GRIPAP1: (cell type enhanced, 124.0 nCPM)
- PCBP3: (cell type enhanced, 1187.2 nCPM)
- NMUR1: (cell type enhanced, 31.1 nCPM)
- ENSG00000269035: (group enriched, 276.8 nCPM)
- VAX2: (cell type enhanced, 82.1 nCPM)
- FAIM (Fas apoptotic inhibitory molecule): (cell type enhanced, 182.6 nCPM)
- LRIT2: (group enriched, 30.7 nCPM)
- NTSR1: (cell type enhanced, 7.7 nCPM)
- CLEC20A: (cell type enhanced, 30.7 nCPM)
- PTPN13: (cell type enhanced, 1490.4 nCPM)
- UBE2QL1: (cell type enhanced, 192.8 nCPM)
- RPEL1 (ribulose-5-phosphate-3-epimerase like 1): (cell type enhanced, 2.4 nCPM)
- RP1: (cell type enhanced, 946.4 nCPM)
- HEYL: (cell type enhanced, 32.4 nCPM)
- CYP46A1: (cell type enhanced, 64.9 nCPM)
- ARL3: (cell type enhanced, 382.2 nCPM)
- BBS9: (cell type enhanced, 1440.7 nCPM)
- CDH2 (cadherin 2): (cell type enhanced, 510.7 nCPM)
- MOK: (cell type enhanced, 614.8 nCPM)
- SMIM40: (cell type enriched, 34.9 nCPM)
- MECR: (cell type enhanced, 147.5 nCPM)
- UNC80: (cell type enhanced, 275.7 nCPM)
- TMEM145 (transmembrane protein 145): (cell type enhanced, 19.2 nCPM)
- PARP16: (cell type enhanced, 131.8 nCPM)
- CLASP2: (cell type enhanced, 938.9 nCPM)
- DCST1: (group enriched, 46.3 nCPM)
- GLMN: (cell type enhanced, 486.8 nCPM)
- UBE2Q2: (cell type enhanced, 243.0 nCPM)
- RPGRIP1: (group enriched, 602.9 nCPM)
- PPARGC1B: (cell type enhanced, 128.4 nCPM)
- MYO7A (myosin VIIA): (cell type enhanced, 38.8 nCPM)
- SV2B: (cell type enhanced, 586.9 nCPM)
- FAM89A: (cell type enhanced, 89.8 nCPM)
- PAQR4 (progestin and adipoQ receptor family member 4): (cell type enhanced, 73.5 nCPM)
- PAIP2B: (cell type enhanced, 90.7 nCPM)
- SLC17A7: (group enriched, 229.5 nCPM)
- C7orf33: (cell type enhanced, 2.9 nCPM)
- KCNV2: (group enriched, 532.0 nCPM)
- RIMKLA: (cell type enhanced, 55.7 nCPM)
- GRK1: (cell type enhanced, 2.8 nCPM)
- PPEF2: (cell type enriched, 1892.1 nCPM)
- ZNF560: (cell type enhanced, 12.5 nCPM)
- SLC16A1: (cell type enhanced, 27.5 nCPM)
- UNC13B: (cell type enhanced, 468.7 nCPM)
- STX19: (cell type enhanced, 82.2 nCPM)
- PFKFB2: (cell type enhanced, 174.6 nCPM)
- FSD1L: (cell type enhanced, 308.0 nCPM)
- YPEL2: (cell type enhanced, 743.7 nCPM)
- ABCA4: (group enriched, 1897.2 nCPM)
- NLRP14: (cell type enhanced, 5.2 nCPM)
- SH3GL2: (cell type enhanced, 171.5 nCPM)
- LRIT3: (group enriched, 7.5 nCPM)
- GPC6 (glypican 6): (cell type enhanced, 1570.5 nCPM)
- RIMS2: (cell type enhanced, 5187.5 nCPM)
- ELOVL2: (cell type enhanced, 68.2 nCPM)
- FLYWCH1: (cell type enhanced, 93.9 nCPM)
- ANKRD18A: (cell type enhanced, 95.8 nCPM)
- C1QL3: (cell type enhanced, 17.3 nCPM)
- CATSPER2 (cation channel sperm associated 2): (cell type enhanced, 306.3 nCPM)
- LNP1: (cell type enhanced, 62.5 nCPM)
- ZNF578: (cell type enhanced, 20.5 nCPM)
- PCBP4 (poly(rC) binding protein 4): (cell type enhanced, 254.8 nCPM)
- PKDCC: (cell type enhanced, 97.1 nCPM)
- NFASC: (cell type enhanced, 321.3 nCPM)
- TLCD3B: (cell type enhanced, 127.4 nCPM)
- ARL4D: (cell type enhanced, 326.4 nCPM)
- EML6: (cell type enhanced, 194.2 nCPM)
- MAP4K1: (cell type enhanced, 45.4 nCPM)
- EIF4E1B: (cell type enhanced, 39.6 nCPM)
- LRRIQ1: (cell type enhanced, 303.0 nCPM)
- DCX: (cell type enhanced, 36.7 nCPM)
- PER3: (cell type enhanced, 444.2 nCPM)
- SEPTIN4: (cell type enhanced, 174.4 nCPM)
- RASAL2: (cell type enhanced, 1144.3 nCPM)
- CCDC92B (coiled-coil domain containing 92B): (cell type enhanced, 22.2 nCPM)
- UBTD1: (cell type enhanced, 142.6 nCPM)
- TECPR1: (cell type enhanced, 82.8 nCPM)
- STXBP1 (syntaxin binding protein 1): (cell type enhanced, 457.6 nCPM)
- IGF2BP2: (cell type enhanced, 512.5 nCPM)
- TTLL5: (cell type enhanced, 477.3 nCPM)
- RNFT2: (cell type enhanced, 56.2 nCPM)
- OVOL3: (cell type enhanced, 3.3 nCPM)
- TTC8: (cell type enhanced, 322.4 nCPM)
- SRRM4: (cell type enhanced, 775.4 nCPM)
- ART4: (cell type enhanced, 28.6 nCPM)
- DPF3: (cell type enhanced, 472.5 nCPM)
- CORO2B: (cell type enhanced, 222.2 nCPM)
- SLC6A15: (cell type enhanced, 32.9 nCPM)
- CCDC85C: (cell type enhanced, 94.5 nCPM)
- DIXDC1: (cell type enhanced, 253.0 nCPM)
- FAM124A: (cell type enhanced, 118.1 nCPM)
- PEX14: (cell type enhanced, 423.7 nCPM)
- SNTA1: (cell type enhanced, 74.6 nCPM)
- WDTC1: (cell type enhanced, 240.9 nCPM)
- ABHD17B: (cell type enhanced, 434.7 nCPM)
- TLCD5: (cell type enhanced, 88.2 nCPM)
- ERI1: (cell type enhanced, 29.8 nCPM)
- FHOD3: (cell type enhanced, 468.1 nCPM)
- TMEM138: (cell type enhanced, 134.9 nCPM)
- OR1B1: (cell type enhanced, 2.4 nCPM)
- MCF2L2: (cell type enhanced, 732.9 nCPM)
- UNC13A: (cell type enhanced, 95.9 nCPM)
- PUM3: (cell type enhanced, 490.9 nCPM)
- CLEC6A: (cell type enhanced, 2.3 nCPM)
- CDHR1: (cell type enhanced, 301.3 nCPM)
- MBTPS1: (cell type enhanced, 389.0 nCPM)
- SAMD7: (group enriched, 217.9 nCPM)
- SORBS2: (cell type enhanced, 2067.5 nCPM)
- SYP: (cell type enhanced, 366.3 nCPM)
- RRP1B: (cell type enhanced, 306.3 nCPM)
- CDH12: (cell type enhanced, 996.3 nCPM)
- SGIP1: (cell type enhanced, 1607.9 nCPM)
- IQSEC1: (cell type enhanced, 562.7 nCPM)
- VWCE: (cell type enhanced, 47.6 nCPM)
- KIF1A: (cell type enhanced, 115.8 nCPM)
- EPHA3: (cell type enhanced, 296.6 nCPM)
- RAB3A: (cell type enhanced, 34.2 nCPM)
- UNC13C: (cell type enhanced, 288.8 nCPM)
- RDH12: (cell type enhanced, 358.1 nCPM)
- PCDH15: (cell type enhanced, 2705.9 nCPM)
- SLC16A6: (cell type enhanced, 59.6 nCPM)
- CADM2: (cell type enhanced, 8749.3 nCPM)
- EGFLAM: (cell type enhanced, 369.0 nCPM)
- GPR160: (cell type enhanced, 675.4 nCPM)
- INA: (cell type enhanced, 39.1 nCPM)
- SFMBT2: (cell type enhanced, 814.2 nCPM)
- SLC25A42: (cell type enhanced, 78.2 nCPM)
- ENSG00000255439: (cell type enhanced, 5.9 nCPM)
- ADPRM: (cell type enhanced, 55.8 nCPM)
- SMIM44: (cell type enhanced, 3.8 nCPM)
- RGS9BP (regulator of G protein signaling 9 binding protein): (group enriched, 37.2 nCPM)
- SYNJ1: (cell type enhanced, 178.1 nCPM)
- OXR1: (cell type enhanced, 2238.8 nCPM)
- AFF2: (cell type enhanced, 211.2 nCPM)
- WDR17: (cell type enhanced, 236.6 nCPM)
- KIF1B: (cell type enhanced, 1477.1 nCPM)
- PDE6A: (cell type enriched, 6364.0 nCPM)
- PCARE: (cell type enhanced, 44.0 nCPM)
- GOLGA1: (cell type enhanced, 153.9 nCPM)
- MARCHF1: (cell type enhanced, 2793.1 nCPM)
- GLB1L2: (cell type enhanced, 125.0 nCPM)
- FSTL5: (cell type enhanced, 827.6 nCPM)
- DNAH2: (cell type enhanced, 256.5 nCPM)
- FBLN7: (cell type enhanced, 36.3 nCPM)
- WNK2: (cell type enhanced, 454.5 nCPM)
- ENSG00000256349: (cell type enriched, 11.2 nCPM)
- KCNB1: (group enriched, 1205.3 nCPM)
- SLC15A5: (cell type enhanced, 7.3 nCPM)
- PITPNM2: (cell type enhanced, 200.1 nCPM)
- RS1: (group enriched, 247.6 nCPM)
- SLC24A1: (cell type enhanced, 439.7 nCPM)
- CRX (cone-rod homeobox): (group enriched, 556.0 nCPM)
- LYST (lysosomal trafficking regulator): (cell type enhanced, 597.4 nCPM)
- STK35 (serine/threonine kinase 35): (cell type enhanced, 248.6 nCPM)
- SYT14 (synaptotagmin 14): (cell type enhanced, 172.7 nCPM)
- FRMPD2: (cell type enhanced, 217.7 nCPM)
- PRSS48: (cell type enhanced, 33.7 nCPM)
- EPB41L2: (cell type enhanced, 2298.8 nCPM)
- BSN: (cell type enhanced, 35.0 nCPM)
- ZFYVE26: (cell type enhanced, 115.2 nCPM)
- RD3: (cell type enhanced, 176.1 nCPM)
- EYS: (group enriched, 4150.9 nCPM)
- RP1L1: (group enriched, 17.1 nCPM)
- NEUROD1: (group enriched, 24.4 nCPM)
- SLC38A3: (cell type enhanced, 77.4 nCPM)
- TNPO1: (cell type enhanced, 587.2 nCPM)
- CECR2: (cell type enhanced, 365.8 nCPM)
- OVCH2: (group enriched, 377.2 nCPM)
- NELL2 (neural EGFL like 2): (cell type enhanced, 242.9 nCPM)
- SLC23A2: (cell type enhanced, 486.6 nCPM)
- BICDL1: (cell type enhanced, 531.6 nCPM)
- GPSM1: (cell type enhanced, 73.2 nCPM)
- HEG1: (cell type enhanced, 203.3 nCPM)
- SEZ6L2: (cell type enhanced, 118.7 nCPM)
- ENSG00000251184: (cell type enhanced, 4.5 nCPM)
- DPP3: (cell type enhanced, 18.8 nCPM)
- CABP5: (group enriched, 654.5 nCPM)
- EXOC6: (cell type enhanced, 469.7 nCPM)
- CACNA1F (calcium voltage-gated channel subunit alpha1 F): (group enriched, 217.1 nCPM)
- SIRT4: (cell type enhanced, 17.0 nCPM)
- TLX2: (cell type enhanced, 7.8 nCPM)
- NTM: (cell type enhanced, 4173.3 nCPM)
- CKB: (cell type enhanced, 1636.6 nCPM)
- PPP3R1: (cell type enhanced, 8.1 nCPM)
- ZMYND19: (group enriched, 408.8 nCPM)
- RALGPS2: (cell type enhanced, 824.1 nCPM)
- WDR62: (cell type enhanced, 89.6 nCPM)
- ABHD14B: (cell type enhanced, 12.4 nCPM)
- SCAPER: (cell type enhanced, 2165.4 nCPM)
- JPH3: (cell type enhanced, 25.9 nCPM)
- PSKH2: (cell type enhanced, 32.0 nCPM)
- CEP112: (cell type enhanced, 1137.5 nCPM)
- RAP1GDS1: (cell type enhanced, 503.6 nCPM)
- RHOT2: (cell type enhanced, 130.6 nCPM)
- CLSTN1: (cell type enhanced, 376.4 nCPM)
- NME7 (NME/NM23 family member 7): (cell type enhanced, 329.5 nCPM)
- CLUL1: (cell type enriched, 404.5 nCPM)
- UNC5A: (cell type enhanced, 12.1 nCPM)
- GRIK5: (cell type enhanced, 73.9 nCPM)
- PSRC1: (cell type enhanced, 39.9 nCPM)
- TIGD4: (cell type enhanced, 65.7 nCPM)
- ME2: (cell type enhanced, 298.5 nCPM)
- IMPG1: (group enriched, 1299.2 nCPM)
- SNAP25: (cell type enhanced, 432.4 nCPM)
- GIPC3: (group enriched, 9.1 nCPM)
- GJD2: (cell type enhanced, 10.0 nCPM)
- VOPP1: (cell type enhanced, 841.0 nCPM)
- WDR47: (cell type enhanced, 129.2 nCPM)
- CIMIP5: (cell type enhanced, 20.4 nCPM)
- GNB1: (cell type enhanced, 2097.9 nCPM)
- ZNF540: (cell type enhanced, 114.4 nCPM)
- LOC112694756: (cell type enhanced, 12.0 nCPM)
- STRC: (cell type enhanced, 3.7 nCPM)
- RD3L: (cell type enhanced, 8.5 nCPM)
- NEURL1: (cell type enhanced, 379.7 nCPM)
- CLEC4F: (cell type enhanced, 16.6 nCPM)
- MFGE8: (cell type enhanced, 499.1 nCPM)
- ARL13B (ARF like GTPase 13B): (cell type enhanced, 611.1 nCPM)
- SEMA3A: (cell type enhanced, 361.9 nCPM)
- TPRX1: (cell type enhanced, 12.0 nCPM)
- LHFPL4: (cell type enhanced, 96.7 nCPM)
- PPFIA2: (cell type enhanced, 880.4 nCPM)
- RAB39A: (cell type enhanced, 23.6 nCPM)
- ITSN1 (intersectin 1): (cell type enhanced, 517.7 nCPM)
- CFAP96: (group enriched, 226.8 nCPM)
- DISC1: (cell type enhanced, 866.5 nCPM)
- KIFC3: (cell type enhanced, 1050.4 nCPM)
- DDB1: (cell type enhanced, 385.8 nCPM)
- TACR1 (tachykinin receptor 1): (cell type enhanced, 271.4 nCPM)
- PLET1 (placenta expressed transcript 1): (cell type enhanced, 18.6 nCPM)
- TRPC3: (cell type enhanced, 83.4 nCPM)
- OSBP2: (cell type enhanced, 1448.4 nCPM)
- ARID3B: (cell type enhanced, 126.2 nCPM)
- RNF150: (cell type enhanced, 461.0 nCPM)
- GNGT1: (cell type enriched, 1546.9 nCPM)
- TMEM169: (cell type enhanced, 13.8 nCPM)
- ANXA6: (cell type enhanced, 275.8 nCPM)
- CLASP1: (cell type enhanced, 790.6 nCPM)
- GABRR3: (group enriched, 41.0 nCPM)
- EVL: (cell type enhanced, 828.2 nCPM)
- TRPV1: (cell type enhanced, 25.7 nCPM)
- PSD: (cell type enhanced, 158.6 nCPM)
- AKNA: (cell type enhanced, 182.1 nCPM)
- ADCY1: (cell type enhanced, 387.4 nCPM)
- MTMR7: (cell type enhanced, 389.9 nCPM)
- DSCAML1: (cell type enhanced, 2159.5 nCPM)
- ZPBP: (cell type enhanced, 655.9 nCPM)
- PNPLA7: (cell type enhanced, 86.4 nCPM)
- FAM169A: (cell type enhanced, 731.6 nCPM)
- AMN1: (cell type enhanced, 218.4 nCPM)
- CRB1: (cell type enhanced, 337.3 nCPM)
- ABLIM3: (cell type enhanced, 790.2 nCPM)
- GTF2IRD1 (GTF2I repeat domain containing 1): (cell type enhanced, 419.4 nCPM)
- SLC12A5: (cell type enhanced, 118.2 nCPM)
- RAX2: (group enriched, 123.9 nCPM)
- ZBTB24: (cell type enhanced, 45.8 nCPM)
- KCNJ14: (cell type enriched, 213.9 nCPM)
- MPP4: (group enriched, 930.4 nCPM)
- KASH5: (cell type enhanced, 15.1 nCPM)
- MAB21L1: (cell type enhanced, 93.5 nCPM)
- ABHD14A-ACY1: (cell type enhanced, 7.2 nCPM)
- PADI2: (cell type enhanced, 121.5 nCPM)
- AGAP1: (cell type enhanced, 1360.1 nCPM)
- ENSG00000258881: (cell type enhanced, 19.5 nCPM)
- SAMD15: (cell type enhanced, 50.0 nCPM)
- TAFA3: (cell type enhanced, 9.8 nCPM)
- MARCHF9: (cell type enhanced, 87.5 nCPM)
- ASTN1: (cell type enhanced, 145.1 nCPM)
- AGPAT3: (cell type enhanced, 322.5 nCPM)
- KHDC1: (cell type enhanced, 44.5 nCPM)
- DPYSL3 (dihydropyrimidinase like 3): (cell type enhanced, 526.0 nCPM)
- MT-ND6: (cell type enhanced, 307.6 nCPM)
- ACSL6: (cell type enhanced, 1.6 nCPM)
- GUCY2D: (cell type enhanced, 152.2 nCPM)
- MAP1B: (cell type enhanced, 580.6 nCPM)
- FGD4: (cell type enhanced, 1140.4 nCPM)
- FRMD4B: (cell type enhanced, 768.0 nCPM)
- FBXO36: (cell type enhanced, 94.9 nCPM)
- SNX29: (cell type enhanced, 1227.8 nCPM)
- WDR31: (cell type enhanced, 118.7 nCPM)
- ANGPTL1: (cell type enhanced, 217.3 nCPM)
- XKR7: (cell type enhanced, 13.6 nCPM)
- PPP2R2B: (cell type enhanced, 1820.9 nCPM)
- TMCC2: (cell type enhanced, 36.2 nCPM)
- PRKACB: (cell type enhanced, 494.4 nCPM)
- FAM161B: (cell type enhanced, 31.6 nCPM)
- ZNF30: (cell type enhanced, 56.7 nCPM)
- LRRC24: (cell type enhanced, 35.6 nCPM)
- GET1-SH3BGR: (cell type enriched, 90.0 nCPM)
- KLHL34: (cell type enhanced, 31.7 nCPM)
- CACNB2: (cell type enhanced, 2325.5 nCPM)
- UCKL1: (cell type enhanced, 121.8 nCPM)
- LYG2: (cell type enhanced, 22.6 nCPM)
- NME1-NME2: (cell type enhanced, 10.9 nCPM)
- TMEM132A (transmembrane protein 132A): (cell type enhanced, 65.3 nCPM)
- SLC6A6: (cell type enhanced, 1193.6 nCPM)
- CEP164: (cell type enhanced, 372.5 nCPM)
- KCTD8: (cell type enhanced, 582.9 nCPM)
- ABCC5: (cell type enhanced, 403.4 nCPM)
- SVOP: (cell type enhanced, 107.7 nCPM)
- ACSM6: (cell type enhanced, 76.8 nCPM)
- ATP1B2: (group enriched, 155.8 nCPM)
- PTPRU: (cell type enhanced, 80.0 nCPM)
- ARL6: (cell type enhanced, 230.2 nCPM)
- C4orf46: (cell type enhanced, 34.1 nCPM)
- PDZD4: (cell type enhanced, 14.9 nCPM)
- IGFL4: (cell type enhanced, 90.0 nCPM)
- ZNF253: (cell type enhanced, 113.0 nCPM)
- MAST1: (cell type enhanced, 75.3 nCPM)
- TTC39C: (cell type enhanced, 1430.0 nCPM)
- TDRD7: (cell type enhanced, 214.4 nCPM)
- VWC2: (cell type enhanced, 270.0 nCPM)
- TMEM244 (transmembrane protein 244): (group enriched, 219.3 nCPM)
- ARMC9: (cell type enhanced, 1251.2 nCPM)
- CLCN4 (Cl-/H+ antiporter 4): (cell type enhanced, 63.4 nCPM)
- ACAP3: (cell type enhanced, 111.2 nCPM)
- CAMSAP1: (cell type enhanced, 493.6 nCPM)
- NRG4: (cell type enhanced, 111.4 nCPM)
- MSI2: (cell type enhanced, 1742.4 nCPM)
- GRM1: (cell type enhanced, 392.7 nCPM)
- DOC2B: (cell type enhanced, 8.1 nCPM)
- ABHD12B: (cell type enhanced, 53.1 nCPM)
- ENSG00000272980: (cell type enhanced, 26.4 nCPM)
- IMPDH1 (inosine monophosphate dehydrogenase 1): (cell type enhanced, 117.9 nCPM)
- LZTS3 (leucine zipper tumor suppressor family member 3): (cell type enhanced, 63.6 nCPM)
- NMNAT3: (cell type enhanced, 178.5 nCPM)

Gene class: Elevated expression in Rod photoreceptor cells (cell type)
